Organism: Caenorhabditis elegans
Source: WormBase anatomy annotations

Genes expressed here (4):
- nhr-2 (Nuclear hormone receptor family member nhr-2): WBPaper00002779
- pal-1 (Homeobox protein pal-1): WBPaper00040986; WBPaper00004499
- hlh-2 (Helix-loop-helix protein hlh-2): WBPaper00002826
- hcp-3 (Histone H3-like centromeric protein hcp-3): uncertain, WBPaper00005281

Genes expressed here: WBPaper00040986 (44):
hmg-1.2, tbx-9, elt-6, mml-1, vab-7, ceh-41, eor-1, R144.3, tbx-8, F16B12.6, tbx-11, tlp-1, pbrm-1, dhhc-10, swsn-7, lir-2, sma-9, nhr-49, nhr-25, nhr-57, sup-37, nhr-171, pha-4, mir-57, dsl-1,
saeg-2, moe-3, nhr-68, C50F7.5, nob-1, myrf-2, C25D7.10, T22C8.3, elt-1, nhr-69, sdz-28, rad-54.L2, cdc-5L, ceh-21, lin-26, die-1, nfyb-1, egl-27, nhr-23

Structure: Cpapp
embryonic cell
Identifier: WBbt:0005897
Parent terms: is a embryonic cell
